corpus striatum
Homo sapiens, TISSUES (Jensen lab), knowledge channel; confidence from 1 to 5

Either of a pair of masses of nervous tissue within the brain that contain two large nuclei of gray matter separated by sheets of white matter.

Identifier: BTO:0001311
Parent terms: part of basal ganglion
Child terms with annotated genes: caudate nucleus (118); neostriatum (118)
Aspect: BrendaTissueOBO

Genes annotated directly: confidence 4, UniProtKB-RC (123):
AIDA, HS3ST5, SMOC1, UBE2G1, HAP1, TUBA8, MRFAP1, DEAF1, ARHGEF33, METTL24, GRID1, RGS14, CWF19L1, MFRP, CFAP52, H3C3, SPOCK3, C1orf35, PEX10, NDEL1, SLC4A8, EPOR, RAP2C, FOXRED1, DKFZP761J1410,
PRCC, H3C1, H3C2, PNKD, CHN2, REM1, TMEM128, STMN4, SQSTM1, APBB1, PPFIA2, DNALI1, HOXA10, PNPLA5, H3C7, SLC25A12, TSPAN14, NME9, NR2E1, TSNAX, JAKMIP1, SLC14A1, CYB561, KCTD1, BTN2A2,
YWHAE, ALDH7A1, NFIC, TMEM165, TMEM185B, CHP2, AIFM3, SLC22A1, FOXP2, SRSF2, OPRD1, RUNDC3A, PTGS1, HEBP1, CYP46A1, ENO2, MAPK10, IMP4, FDXR, GDPD2, SLC39A12, KCNIP3, ARL8A, HMBOX1, H3C11,
HTR6, ZNF133, H3C10, DRD2, H3C12, SCG2, RPS6KA5, H3C6, ECEL1, MCAT, RAB4A, PTGES3, CLEC18A, GLTP, H3C8, LINC03122, GNA14, FARS2, RLBP1, HARS1, THEMIS, S100A1, EHHADH, AP1S1, NYAP1,
COPZ1, SCP2, P2RY13, PSMC6, SYT5, LAMP5, EVI2A, CCDC77, S1PR3, CACNG4, ACSF2, RERG, H3C4, TOB1, SIRPB1, USP39, PRPF40B, HTT, HOXD1, RALB, SLC6A12, PCCB, MRPL10
